# TCHP

Organism: Homo sapiens
Source: miEAA, NPInter mature

microRNAs (27):
- hsa-miR-10a-3p
- hsa-miR-133b
- hsa-miR-1249-3p
- hsa-miR-188-3p
- hsa-miR-193b-3p
- hsa-miR-96-5p
- hsa-miR-18b-5p
- hsa-miR-18a-3p
- hsa-miR-25-3p
- hsa-miR-6866-3p
- hsa-miR-211-3p
- hsa-miR-320b
- hsa-miR-182-3p
- hsa-miR-367-3p
- hsa-miR-493-5p
- hsa-miR-10b-3p
- hsa-miR-339-5p
- hsa-miR-1271-3p
- hsa-miR-320d
- hsa-miR-452-3p
- hsa-miR-320c
- hsa-miR-204-3p
- hsa-miR-4429
- hsa-miR-668-3p
- hsa-miR-181b-3p
- hsa-miR-4262
- hsa-miR-486-3p
